# skeletal muscle tissue development (GO:0007519)

Organism: Rattus norvegicus
Source: miEAA, GO Annotations indirect mature

microRNAs (10):
rno-miR-133a-3p rno-miR-133a-5p rno-miR-141-3p rno-miR-17-5p rno-miR-200a-3p rno-miR-24-3p rno-miR-290 rno-miR-34a-3p rno-miR-34a-5p rno-miR-350
